Organism: Homo sapiens
Source: Alliance of Genome Resources disease annotations
Evidence codes: IAGP association of genotype and phenotype; IEA electronic annotation

Associated genes (1):
- HESX1 (HESX homeobox 1): implicated via orthology, IEA based on Hesx1 (Mmu) | implicated, IAGP PMID:9620767; IAGP

Further genes annotated to more specific terms (2):
- NFIX (nuclear factor I X)
- PAX6 (paired box 6)

Disease: septooptic dysplasia
A syndrome characterized by the classical triad of optic nerve hypoplasia, pituitary gland hypoplasia and midline brain defects that has material basis in heterozygous, homozygous, or compound heterozygous mutation in the homeobox gene HESX1 on chromosome 3p14.
Identifier: DOID:0060857
Synonyms: De Morsier syndrome; septo-optic dysplasia; septooptic dysplasias; septo-optic dysplasia sequence; septo optic dysplasia with growth hormone deficiency; SOD
Parent terms: is a autosomal genetic disease; is a syndrome; is a Nervous System Malformations
Child terms with annotated genes: Marshall-Smith syndrome (1); bilateral optic nerve hypoplasia (1)
